Organism: Homo sapiens
Source: Human Phenotype Ontology gene annotations

Genes with this phenotype in their diseases (8):
- BLM (BLM RecQ like helicase): Bloom syndrome (OMIM:210900)
- BRCA1 (BRCA1 DNA repair associated): Fanconi anemia, complementation group S (OMIM:617883)
- ERCC4 (ERCC excision repair 4, endonuclease catalytic subunit): Fanconi anemia complementation group Q (OMIM:615272, 2/2)
- FANCL (FA complementation group L): Fanconi anemia complementation group L (OMIM:614083, 3/3)
- MCM4 (minichromosome maintenance complex component 4): primary immunodeficiency with natural-killer cell deficiency and adrenal insufficiency (OMIM:609981)
- NBN (nibrin): Nijmegen breakage syndrome (OMIM:251260, 3/3)
- RAD51C (RAD51 paralog C): Fanconi anemia complementation group O (OMIM:613390, 2/2)
- XRCC2 (X-ray repair cross complementing 2): Fanconi anemia complementation group U (OMIM:617247, 1/1)

Genes in whose patients this phenotype was looked for and not seen (4):
- CDK4 (cyclin dependent kinase 4): primary autosomal recessive microcephaly 31 (OMIM:621507, 0/1)
- DNAJC21 (DnaJ heat shock protein family (Hsp40) member C21): bone marrow failure syndrome 3 (OMIM:617052, 0/7)
- EXOC3L2 (exocyst complex component 3 like 2): brain malformation renal syndrome (OMIM:620943, 0/1)
- RPL17 (ribosomal protein L17): Diamond-Blackfan anemia 22 (OMIM:621262, 0/1)

Further genes annotated to more specific terms (29):
AKT1, BAP1, BRCA2, BRIP1, COX4I1, FANCA, FANCC, FANCD2, FANCE, FANCF, FANCI, FMR1, MAD2L2, NF2, PALB2, PDGFB, PIK3CA, RAD50, RAD51, RNF168, SLX4, SMARCB1, SMARCE1, SMO, SUFU,
TERT, TMEM185A, TRAF7, UBE2T

Phenotype: Chromosome breakage
Elevated rate of chromosomal breakage or interchanges occurring either spontaneously or following exposure to various DNA-damaging agents. This feature may be assayed by treatment of cultured lymphocytes with agents such as chemical mutagens, irradiation, and alkylating agents.
Identifier: HP:0040012
Synonyms: High frequency of chromosome breaks in lymphocytes; Increased chromosomal breakage; Increased chromosomal breakage rate; Multiple chromosomal breaks; Tendency to chromosomal breakage
Parent terms: is a Abnormality of chromosome stability
Child terms with annotated genes: Chromosomal breakage induced by crosslinking agents (15); Folate-dependent fragile site at Xq28 (2); Chromosomal breakage induced by ionizing radiation (13)
